# regulation of gastrulation

Organism: Gallus gallus
Source: Gene Ontology annotations
Aspect: biological process
Evidence codes: IEA electronic annotation

Any process that modulates the rate or extent of gastrulation. Gastrulation is the complex and coordinated series of cellular movements that occurs at the end of cleavage during embryonic development of most animals.

Genes annotated directly (2):
- CRB2 (crumbs 2, cell polarity complex component): involved in, IEA
- POGLUT1 (protein O-glucosyltransferase 1): involved in, IEA

Further genes annotated to more specific terms (3):
- OSR1 (odd-skipped related transciption factor 1)
- RACK1 (receptor for activated C kinase 1)
- LHX1 (LIM homeobox 1)

Identifier: GO:0010470
Parent terms: is a regulation of anatomical structure morphogenesis; is a regulation of embryonic development
Regulates: regulates gastrulation
Child terms with annotated genes: positive regulation of gastrulation (3)
